Organism: Drosophila melanogaster
Source: Gene Ontology annotations
Aspect: biological process
Evidence codes: IMP mutant phenotype

Genes annotated directly (1):
- mv (mauve): involved in, IMP PMID:22934826

GO term: negative regulation of autophagosome size
Any process that reduces autophagosome size.
Identifier: GO:0045771
Synonyms: down regulation of autophagic vacuole size; down-regulation of autophagic vacuole size; downregulation of autophagic vacuole size; negative regulation of autophagic vacuole size
Parent terms: is a regulation of autophagosome size
